Organism: Homo sapiens
Source: miEAA, GO Annotations indirect mature

microRNAs (390):
hsa-miR-4710, hsa-miR-6819-5p, hsa-miR-10b-5p, hsa-miR-448, hsa-miR-124-3p, hsa-miR-329-3p, hsa-miR-6747-5p, hsa-miR-361-3p, hsa-miR-125a-5p, hsa-miR-455-3p, hsa-miR-4762-3p, hsa-miR-425-5p, hsa-miR-4482-5p, hsa-miR-3925-5p, hsa-miR-4742-3p, hsa-miR-4257, hsa-miR-496, hsa-miR-15b-5p, hsa-miR-1276, hsa-miR-542-3p, hsa-miR-2355-5p, hsa-miR-506-5p, hsa-miR-149-3p, hsa-miR-8485, hsa-miR-6832-5p,
hsa-miR-6766-5p, hsa-miR-3679-5p, hsa-miR-3691-3p, hsa-miR-374b-5p, hsa-miR-6849-3p, hsa-miR-4753-3p, hsa-miR-1297, hsa-miR-4769-3p, hsa-miR-138-5p, hsa-miR-4747-5p, hsa-miR-3123, hsa-miR-637, hsa-miR-3190-3p, hsa-miR-6817-3p, hsa-miR-7-5p, hsa-miR-3180, hsa-miR-4469, hsa-miR-33a-3p, hsa-miR-642b-3p, hsa-miR-16-5p, hsa-miR-9500, hsa-miR-3154, hsa-miR-365a-3p, hsa-miR-769-5p, hsa-miR-5692c,
hsa-miR-451a, hsa-miR-6795-3p, hsa-miR-190a-3p, hsa-miR-3621, hsa-miR-656-3p, hsa-miR-4716-3p, hsa-miR-335-5p, hsa-miR-1296-3p, hsa-miR-4488, hsa-miR-4784, hsa-miR-548aq-3p, hsa-miR-6769b-3p, hsa-miR-511-3p, hsa-let-7f-1-3p, hsa-miR-223-3p, hsa-miR-3672, hsa-miR-4697-5p, hsa-miR-6503-3p, hsa-miR-1914-3p, hsa-miR-548ah-3p, hsa-miR-3065-3p, hsa-miR-6776-5p, hsa-miR-6873-3p, hsa-miR-378i, hsa-miR-27a-5p,
hsa-miR-6857-5p, hsa-miR-3915, hsa-miR-146b-3p, hsa-miR-1912-3p, hsa-miR-5699-5p, hsa-miR-4433a-3p, hsa-miR-495-3p, hsa-miR-23a-3p, hsa-miR-1304-3p, hsa-miR-603, hsa-miR-3160-5p, hsa-miR-4271, hsa-miR-2116-5p, hsa-miR-4525, hsa-miR-8064, hsa-miR-6846-5p, hsa-miR-1910-5p, hsa-miR-4664-5p, hsa-miR-362-3p, hsa-miR-1229-3p, hsa-miR-146a-5p, hsa-miR-6812-5p, hsa-miR-377-5p, hsa-miR-6752-5p, hsa-miR-1185-2-3p,
hsa-miR-378f, hsa-miR-6890-5p, hsa-miR-378d, hsa-miR-7844-5p, hsa-miR-6800-3p, hsa-miR-708-5p, hsa-miR-98-3p, hsa-miR-96-5p, hsa-miR-196b-5p, hsa-miR-378c, hsa-miR-4728-3p, hsa-miR-4668-5p, hsa-miR-4689, hsa-miR-4723-3p, hsa-miR-6779-5p, hsa-miR-378e, hsa-miR-6738-5p, hsa-miR-125b-5p, hsa-miR-6515-3p, hsa-miR-129-1-3p, hsa-miR-99a-5p, hsa-miR-4766-5p, hsa-miR-6772-5p, hsa-miR-92a-3p, hsa-miR-214-3p,
hsa-miR-4651, hsa-miR-6891-5p, hsa-miR-642a-3p, hsa-miR-365b-3p, hsa-miR-133b, hsa-miR-6780b-5p, hsa-miR-515-5p, hsa-miR-4303, hsa-miR-500a-5p, hsa-miR-34a-5p, hsa-miR-411-5p, hsa-miR-135b-5p, hsa-miR-5194, hsa-miR-326, hsa-miR-3180-5p, hsa-miR-22-3p, hsa-miR-6749-3p, hsa-miR-6769a-5p, hsa-miR-5581-5p, hsa-miR-302d-3p, hsa-miR-340-5p, hsa-miR-216b-5p, hsa-miR-6783-5p, hsa-miR-1185-1-3p, hsa-miR-6751-3p,
hsa-miR-4297, hsa-miR-130b-5p, hsa-miR-6764-3p, hsa-miR-548am-3p, hsa-miR-330-5p, hsa-let-7b-5p, hsa-miR-3924, hsa-miR-6816-5p, hsa-miR-100-5p, hsa-miR-297, hsa-miR-4789-5p, hsa-miR-198, hsa-miR-181c-5p, hsa-miR-3202, hsa-miR-7110-3p, hsa-miR-342-5p, hsa-miR-99b-3p, hsa-miR-3130-5p, hsa-miR-4314, hsa-miR-655-5p, hsa-miR-518c-5p, hsa-miR-4455, hsa-miR-7515, hsa-miR-302c-3p, hsa-miR-4298,
hsa-miR-6866-3p, hsa-miR-192-3p, hsa-miR-4447, hsa-miR-6847-5p, hsa-miR-654-3p, hsa-miR-525-5p, hsa-miR-5011-5p, hsa-miR-548ae-3p, hsa-miR-181a-5p, hsa-miR-181d-5p, hsa-miR-5683, hsa-miR-1295b-5p, hsa-miR-582-5p, hsa-miR-224-5p, hsa-miR-4645-3p, hsa-miR-4643, hsa-miR-4779, hsa-miR-6734-5p, hsa-miR-6748-5p, hsa-miR-409-5p, hsa-miR-663b, hsa-miR-6848-5p, hsa-miR-143-3p, hsa-miR-532-3p, hsa-miR-5010-5p,
hsa-miR-152-5p, hsa-miR-6793-5p, hsa-miR-148a-5p, hsa-miR-5196-5p, hsa-miR-3150b-3p, hsa-miR-548x-3p, hsa-miR-4320, hsa-miR-4267, hsa-miR-105-5p, hsa-miR-582-3p, hsa-let-7b-3p, hsa-miR-6861-5p, hsa-miR-4789-3p, hsa-miR-873-5p, hsa-miR-4670-5p, hsa-miR-27a-3p, hsa-miR-21-5p, hsa-miR-744-5p, hsa-miR-6770-5p, hsa-miR-92a-2-5p, hsa-miR-608, hsa-miR-513a-3p, hsa-miR-7160-5p, hsa-miR-5692b, hsa-miR-296-3p,
hsa-miR-491-5p, hsa-miR-216a-5p, hsa-miR-4450, hsa-miR-6077, hsa-miR-155-5p, hsa-miR-194-3p, hsa-miR-26a-1-3p, hsa-miR-4768-5p, hsa-miR-302a-3p, hsa-miR-15a-5p, hsa-miR-363-5p, hsa-miR-548j-3p, hsa-miR-188-5p, hsa-miR-526b-5p, hsa-miR-4677-5p, hsa-miR-483-3p, hsa-miR-644a, hsa-miR-383-3p, hsa-miR-1179, hsa-miR-1228-3p, hsa-miR-1237-5p, hsa-miR-199a-5p, hsa-miR-3941, hsa-miR-3180-3p, hsa-miR-6756-5p,
hsa-miR-128-3p, hsa-miR-6730-3p, hsa-miR-3184-5p, hsa-miR-29a-3p, hsa-miR-4663, hsa-miR-1199-5p, hsa-miR-4757-3p, hsa-miR-378b, hsa-miR-665, hsa-miR-520a-5p, hsa-miR-3196, hsa-miR-1277-5p, hsa-miR-548aj-3p, hsa-miR-942-5p, hsa-miR-484, hsa-miR-371b-5p, hsa-miR-185-5p, hsa-miR-6086, hsa-miR-615-3p, hsa-miR-19a-3p, hsa-miR-501-5p, hsa-miR-6794-5p, hsa-miR-26a-5p, hsa-miR-1289, hsa-miR-195-5p,
hsa-miR-3606-3p, hsa-miR-346, hsa-let-7a-3p, hsa-miR-6787-3p, hsa-miR-192-5p, hsa-miR-183-5p, hsa-miR-1470, hsa-miR-410-3p, hsa-miR-29b-3p, hsa-miR-409-3p, hsa-miR-4786-5p, hsa-miR-136-5p, hsa-miR-548c-3p, hsa-miR-7108-5p, hsa-let-7c-5p, hsa-miR-378h, hsa-miR-223-5p, hsa-miR-206, hsa-miR-203a-3p, hsa-miR-382-3p, hsa-miR-377-3p, hsa-miR-205-5p, hsa-miR-4465, hsa-miR-1302, hsa-miR-3614-3p,
hsa-miR-22-5p, hsa-miR-9-5p, hsa-miR-765, hsa-miR-374a-5p, hsa-miR-5189-3p, hsa-miR-182-5p, hsa-miR-3191-5p, hsa-miR-5582-5p, hsa-miR-2115-5p, hsa-miR-8077, hsa-miR-6824-3p, hsa-miR-4691-5p, hsa-miR-3914, hsa-miR-30a-5p, hsa-miR-181b-5p, hsa-miR-6745, hsa-miR-146b-5p, hsa-miR-4638-3p, hsa-miR-29a-5p, hsa-miR-616-5p, hsa-miR-302b-3p, hsa-miR-6083, hsa-miR-670-3p, hsa-miR-184, hsa-miR-3183,
hsa-miR-877-3p, hsa-miR-494-3p, hsa-miR-126-3p, hsa-miR-6858-3p, hsa-miR-423-5p, hsa-miR-4667-3p, hsa-miR-519d-5p, hsa-miR-4472, hsa-miR-1185-5p, hsa-miR-6864-3p, hsa-miR-3134, hsa-miR-5589-3p, hsa-miR-625-3p, hsa-miR-26b-5p, hsa-miR-6792-3p, hsa-miR-199a-3p, hsa-miR-3184-3p, hsa-miR-6833-3p, hsa-miR-657, hsa-miR-567, hsa-miR-5697, hsa-miR-6502-3p, hsa-miR-5010-3p, hsa-miR-6887-3p, hsa-miR-6767-3p,
hsa-miR-185-3p, hsa-let-7f-2-3p, hsa-miR-495-5p, hsa-miR-3665, hsa-miR-4768-3p, hsa-miR-6867-5p, hsa-miR-1265, hsa-miR-373-5p, hsa-miR-6124, hsa-miR-149-5p, hsa-miR-609, hsa-miR-125a-3p, hsa-miR-7162-3p, hsa-miR-3928-3p, hsa-miR-7153-5p, hsa-miR-2116-3p, hsa-miR-422a, hsa-miR-6807-5p, hsa-miR-499a-3p, hsa-miR-193b-3p, hsa-miR-4435, hsa-miR-513c-3p, hsa-miR-4725-3p, hsa-miR-6804-5p, hsa-miR-6737-5p,
hsa-miR-6769b-5p, hsa-miR-6732-5p, hsa-miR-1246, hsa-miR-7110-5p, hsa-miR-519e-5p, hsa-miR-369-3p, hsa-miR-378a-3p, hsa-miR-5196-3p, hsa-miR-150-5p, hsa-miR-583, hsa-miR-186-5p, hsa-miR-6840-3p, hsa-miR-196a-5p, hsa-miR-6806-5p, hsa-miR-6842-5p

microRNA set: excitatory postsynaptic potential (GO:0060079)
